GO term: epinephrine binding
Species: Xenopus tropicalis
Database: Gene Ontology annotations
Description: Binding to epinephrine, a hormone produced by the medulla of the adrenal glands that increases heart activity, improves the power and prolongs the action of muscles, and increases the rate and depth of breathing. It is synthesized by the methylation of norepinephrine.
Identifier: GO:0051379
Synonyms: adrenaline binding
Parent terms: is a hormone binding; is a cation binding; is a catecholamine binding
Aspect: molecular function
Evidence codes: IBA biological aspect of ancestor

Genes annotated directly: enables, IBA (5):
LOC100493940 adra2a adra2c adrb1 adra2b
